Phenotype: utilization of nitrogen source: decreased (proline)
Species: Saccharomyces cerevisiae S288C
Database: Saccharomyces Genome Database phenotype annotations
Parent terms: is a utilization of nitrogen source: decreased

Genes whose perturbation gives this phenotype (6):
- FMP32 (Fmp32p): null, classical genetics PMID:32978391
- RIM15 (protein kinase RIM15): null, homozygous diploid, extremely slow growth on proline as nitrogen source PMID:25349282
- NPR3 (Npr3p): null, classical genetics, slow growth on proline PMID:19521502
- GDH2 (glutamate dehydrogenase (NAD(+))): null, classical genetics, slow growth observed when aspartate, proline, or any of the branched-chain aliphatic amino acids are PMID:222204
- NPR2 (nitrogen permease regulating protein NPR2): null, classical genetics, slow growth on proline PMID:19521502
- PUT7 (Put7p): null, classical genetics PMID:32978391
